# PMC3093412__F1

Organism: Homo sapiens
Source: Harmonizome dataset PFOCR Pathway Figure Associations 2024
Set type: pathway
Association: protein-pathway associations extracted from figures in published literature
Measurement: association by literature curation

Viperin Links Lipid Bodies To Immune Defense (Pathway Figure Optical Character Recognition, )

Genes (7):
- TLR9 (toll like receptor 9)
- IRAK4 (interleukin 1 receptor associated kinase 4)
- TRAF6 (TNF receptor associated factor 6)
- IRF7 (interferon regulatory factor 7)
- MYD88 (MYD88 innate immune signal transduction adaptor)
- IRAK1 (interleukin 1 receptor associated kinase 1)
- TLR7 (toll like receptor 7)

Study: PMC3093412
Link: https://pfocr.wikipathways.org/figures/PMC3093412__F1.html
